Organism: Homo sapiens
Source: Harmonizome dataset PFOCR Pathway Figure Associations 2023
Set type: pathway

Genes (12):
- AGPAT1 (1-acylglycerol-3-phosphate O-acyltransferase 1)
- AGPAT2 (1-acylglycerol-3-phosphate O-acyltransferase 2)
- AGPAT3 (1-acylglycerol-3-phosphate O-acyltransferase 3)
- AGPAT4 (1-acylglycerol-3-phosphate O-acyltransferase 4)
- AGPAT5 (1-acylglycerol-3-phosphate O-acyltransferase 5)
- DGAT1 (diacylglycerol O-acyltransferase 1)
- DGAT2 (diacylglycerol O-acyltransferase 2)
- GPAT2 (glycerol-3-phosphate acyltransferase 2, mitochondrial)
- GPAT3 (glycerol-3-phosphate acyltransferase 3)
- GPAT4 (glycerol-3-phosphate acyltransferase 4)
- LPA (lipoprotein(a))
- PC (pyruvate carboxylase)

Gene set: PMC2692402__F1
Glycerol phosphate pathway for de novo triacylglycerol (TAG) and glycerophospholipid synthesis (Pathway Figure Optical Character Recognition, )
Study: PMC2692402
Link: https://pfocr.wikipathways.org/figures/PMC2692402__F1.html
